Organism: Homo sapiens
Source: Harmonizome

positive regulation of cellular ph reduction: AVP, AVPR1A, CA2, CA7
  Any process that activates or increases the frequency, rate, or extent of a process that reduces the internal pH of a cell. (Gene Ontology, GO_0032849)
thymocyte apoptotic process: BAK1, BAX, BCL2L11, DFFA, GLI3
  Any apoptotic process in a thymocyte, an immature T cell located in the thymus. (Gene Ontology, GO_0070242)
negative regulation of receptor internalization: ANXA2, ATXN2, DLG4, LRRTM1, LRRTM2, MTMR2
  Any process that stops, prevents, or reduces the frequency, rate or extent of receptor internalization. (Gene Ontology, GO_0002091)
luteinizing hormone secretion: TBX3, TMF1
  The regulated release of luteinizing hormone, a gonadotropic glycoprotein hormone secreted by the anterior pituitary. (Gene Ontology, GO_0032275)
neutrophil mediated killing of fungus: ELANE, NCF1
  The directed killing of a fungal cell by a neutrophil. (Gene Ontology, GO_0070947)
retinoic acid catabolic process: CYP26A1, CYP26B1, CYP26C1
  The chemical reactions and pathways resulting in the breakdown of retinoic acid, one of the three components that makes up vitamin A. (Gene Ontology, GO_0034653)
mitochondrial ornithine transport: SLC25A15
  The directed movement of ornithine, 2,5-diaminopentanoic acid, into, out of or within a mitochondrion. (Gene Ontology, GO_0000066)
prolyl-trna aminoacylation: EPRS1, PARS2
  The process of coupling proline to prolyl-tRNA, catalyzed by prolyl-tRNA synthetase. In tRNA aminoacylation, the amino acid is first activated by linkage to AMP and then transferred to either the 2'- or the 3'-hydroxyl group of the 3'-adenosine residue of the tRNA. (Gene Ontology, GO_0006433)
hepatic immune response: IL6, IL6R
  An immune response taking place in the liver. (Gene Ontology, GO_0002384)
cellular response to sodium dodecyl sulfate: ZNF16
  Any process that results in a change in state or activity of a cell (in terms of movement, secretion, enzyme production, gene expression, etc.) as a result of a sodium dodecyl sulfate (SDS) stimulus. (Gene Ontology, GO_0072707)
response to antipsychotic drug: SOD1
  Any process that results in a change in state or activity of a cell or an organism (in terms of movement, secretion, enzyme production, gene expression, etc.) as a result of an antipsychotic drug stimulus. Antipsychotic drugs are agents that control agitated psychotic behaviour, alleviate acute psychotic states, reduce psychotic symptoms, and exert a quieting effect. (Gene Ontology, GO_0097332)
histidine transport: SLC15A4, SLC38A3, SLC38A7
  The directed movement of histidine, 2-amino-3-(1H-imidazol-4-yl)propanoic acid, into, out of or within a cell, or between cells, by means of some agent such as a transporter or pore. (Gene Ontology, GO_0015817)
kidney smooth muscle cell differentiation: TSHZ3
  The process in which a relatively unspecialized cell acquires specialized features of a smooth muscle cell in the kidney. (Gene Ontology, GO_0072195)
positive regulation of hepatocyte differentiation: MESP1
  Any process that activates or increases the rate or extent of hepatocyte differentiation. (Gene Ontology, GO_0070368)
response to docetaxel trihydrate: KIF14
  Any process that results in a change in state or activity of a cell or an organism (in terms of movement, secretion, enzyme production, gene expression, etc.) as a result of a docetaxel trihydrate stimulus. (Gene Ontology, GO_1902519)
er-associated misfolded protein catabolic process: RNF5, SDF2L1, TOR1A
  The chemical reactions and pathways resulting in the breakdown of misfolded proteins transported from the endoplasmic reticulum and targeted to cytoplasmic proteasomes for degradation. (Gene Ontology, GO_0071712)
cellular response to hydroperoxide: AIF1, CD36, DDIAS, MGST1, OXR1, TP53INP1
  Any process that results in a change in state or activity of a cell (in terms of movement, secretion, enzyme production, gene expression, etc.) as a result of a hydroperoxide stimulus. Hydroperoxides are monosubstitution products of hydrogen peroxide, HOOH. (Gene Ontology, GO_0071447)
establishment of meiotic spindle localization: FMN2, MOS, MYH9, SPIRE1, SPIRE2
  The cell cycle process in which the directed movement of the meiotic spindle to a specific location in the cell occurs. (Gene Ontology, GO_0051295)
guanosine-containing compound catabolic process: HPRT1, NUDT18, PRTFDC1
  The chemical reactions and pathways resulting in the breakdown of guanosine-containing compounds (guanosines). (Gene Ontology, GO_1901069)
positive regulation of t cell extravasation: CCR2, FADD
  Any process that activates or increases the frequency, rate or extent of T cell extravasation. (Gene Ontology, GO_2000409)
signal transduction downstream of smoothened: IFT122
  The series of molecular signals that are initiated by the transmembrane protein Smoothened. In the presence of a Hedgehog signaling molecule, the Patched protein no longer inhibits the activity of Smoothened, and Smoothened signals via the Hedgehog signaling complex to activate downstream components of the Hedgehog signaling pathway. (Gene Ontology, GO_0007227)
spleen trabecula formation: SLC40A1
  The process of creating a trabecula in the spleen. A trabecula is a tissue element in the form of a small beam, strut or rod. (Gene Ontology, GO_0060345)
osteoclast maturation: FAM20C
  A developmental process, independent of morphogenetic (shape) change, that is required for an osteoclast cell to attain its fully functional state. An osteoclast is a specialized phagocytic cell associated with the absorption and removal of the mineralized matrix of bone tissue, and which typically differentiates from monocytes. (Gene Ontology, GO_0036179)
prenylcysteine catabolic process: PCYOX1, PCYOX1L
  The chemical reactions and pathways resulting in the breakdown of prenylcysteine, 3-methyl-2-buten-1-yl-cysteine, a derivative of the amino acid cysteine formed by the covalent addition of a prenyl residue. (Gene Ontology, GO_0030328)
regulation of cilium beat frequency: CCDC40, DNAAF1
  Any process that modulates the frequency of cilium movement, the directed, self-propelled movement of a cilium. (Gene Ontology, GO_0003356)
neural fold elevation formation: HIF1A
  The process in which the lateral borders of the neural plate begin to migrate upwards to form the neural folds, caused by the proliferation of the underlying mesoderm. (Gene Ontology, GO_0021502)
detoxification of nitrogen compound: GSTM1, GSTM2, GSTM3, MTARC1, MTARC2
  Any process that reduces or removes the toxicity of nitrogenous compounds which are dangerous or toxic. This includes the aerobic conversion of toxic compounds to harmless substances. (Gene Ontology, GO_0051410)
nitrate transport: AQP6
  The directed movement of nitrate into, out of or within a cell, or between cells, by means of some agent such as a transporter or pore. (Gene Ontology, GO_0015706)
positive regulation of nucleoside transport: ADORA1
  Any process that activates or increases the frequency, rate or extent of the directed movement of a nucleoside into, out of or within a cell, or between cells, by means of some agent such as a transporter or pore. (Gene Ontology, GO_0032244)
positive regulation of anagen: WNT10B
  Any process that activates or increases the frequency, rate or extent of anagen, the growth phase of the hair cycle. (Gene Ontology, GO_0051885)

Collection: GO Biological Process Annotations 2015
